Organism: Mus musculus
Source: Alliance of Genome Resources disease annotations
Evidence codes: IEA electronic annotation; TAS traceable author statement

Associated genes (1):
- Dhtkd1 (dehydrogenase E1 and transketolase domain containing 1): implicated, TAS (Dhtkd1<em1Hpr>) PMID:28545977 | implicated via orthology, IEA based on DHTKD1 (Hsa)

Disease: 2-aminoadipic 2-oxoadipic aciduria
An amino acid metabolic disorder characterized by defects in L-lysine degradation resulting in variable neurological symptoms but in many cases patients are asymptomatic that has material basis in homozygous or compound heterozygous mutation in the DHTKD1 gene on chromosome 10p14.
Identifier: DOID:0111453
Synonyms: 2-ketoadipic aciduria; AAKAD; alpha-aminoadipic aciduria; alpha-aminoadipic and alpha-ketoadipic aciduria; aminoadipic aciduria; AMOXAD
Parent terms: is a autosomal recessive disease; is a amino acid metabolic disorder
